PD128987
Homo sapiens, Probes & Drugs

Targets (9):
- CTRB1 (chymotrypsinogen B1): biochemical pActivity 4.82
- CTRB2 (chymotrypsinogen B2): biochemical pActivity 4.82
- CTRC (chymotrypsin C): biochemical pActivity 4.82
- CTRL (chymotrypsin like): biochemical pActivity 4.82
- ELANE (elastase, neutrophil expressed): biochemical pActivity 4.26
- F10 (coagulation factor X): biochemical pActivity 4.51
- F2 (coagulation factor II, thrombin): biochemical pActivity 4.57
- KCNH2 (potassium voltage-gated channel subfamily H member 2): cellular pActivity 5.62
- PRSS1 (serine protease 1): biochemical pActivity 7.96
